Transcription factor: ZNF410 (zinc finger protein 410)
Species: Homo sapiens
Database: ChEA3 tissue library, heart
Content: genes co-expressed with the factor in samples of this tissue

Co-expressed genes (300):
GALNT11, ZNF133, ZNF23, DUS2, TMEM62, ERMAP, ELOA, SLX4, SLC22A4, HSPA14, OS9, NRXN2, TCTN2, TTC5, DIRC3, L3MBTL2, ZNF225, TANGO6, C14orf93, DAGLA, NSUN6, CD96, FAM91A1, PARG, OBI1,
POLR1E, NOP14, MGAT2, SMIM26, SLC50A1, SERHL2, SLC25A51, ERVK3-1, RBM19, SP140, HAUS2, MED8, PLB1, NBPF3, IFT38, EXO5, LIAT1, FXYD6-FXYD2, WHR1, ORC3, ZNF140, SEC22B, SLC30A5, FAM53C, APIP,
CSNK1G1, ANG, AL365273.1, INTS12, LILRA1, CDYL2, MED27, EIF4ENIF1, FUT4, ZNF337, ZSCAN32, L3HYPDH, RELT, CFAP70, ATG101, RP11-23J9.7, RP11-113D6.10, NEURL4, PPFIA1, EIF2B2, ZFAT, NOL10, ZSWIM8, CCDC197, BRD3OS,
COG7, MRPS31P5, STRIP1, ZNF593, HAUS5, DENND6B, RP11-611O2.3, MNAT1, SMAD1, WDR70, AC093724.2, ZFP41, BAHD1, BEND7, UBXN8, IFT70B, ARHGEF25, RAD52, AMMECR1L, KDM8, ZNF816, MRPL46, ZBTB45P2, LRRC7, RP11-453E17.3,
IQCH, PGPEP1L, ZNF322, TTLL1, LINC03124, NAALADL2, SHQ1, CTD-2116N17.1, CENPBD1P, KIZ, AC023908.1, PRIM2, SMURF1, FAM86C1P, EML6, ZNF433, RCL1, FAM86B3P, MRPS31P4, ROCK1, CWC15, ABHD16A, RP3-461F17.3, ALX3, EAF1,
LINC01347, ITPRIPL2, H3-7, FSIP1, ZNF569, MED18, LY6K, AC025335.1, AC108938.5, FAM86EP, ZNF512, ZNF137P, PELI3, C10orf143, ODF2, RP11-27I1.4, ALKBH6, SLC6A12, INCA1, ZBTB35, ZNF773, FAM231D, AP4B1, OVCA2, FAR2,
SLC25A1P5, RIOX1, CD27, NT5C1B, KTI12, FAM86HP, CH17-13I23.3, LL22NC03-80A10.6, PDPK1, ULK4, PCBP2, GFOD3P, ZNF778, RP11-848P1.9, BRI3BP, ANKRD13C-DT, PCED1B, FAM187A, ZC3H10, ADAM21, RCAN3, PTCHD3P1, UCHL3, TMEM260, PDXDC2P,
SLC16A6, HLA-L, DNAAF4, RP11-295P9.13, RPS18P9, PDXDC1, DFFB, PRPF18, JRK, YTHDF3, TSTD3P, RPS4XP16, OSTN, LILRA5, CCDC181, ARMH1, FAM182B, SERGEF, CBR3, CICP16, KIAA1614, ZNF550, ABCB1, CYP27B1, PPIEL,
BEST4, P2RX7, BLID, OR2A9P, RBFA, ZCCHC18, MCTP2, TCAF2P1, PCBP3, ZNF57, SEC16B, NOL12, SCAMP1, DNAAF19, TMEM139, VPS11, EIF2AK3, WRN, LMLN, ZNF718, RP4-777O23.3, CASP8AP2, ZBTB45P1, ADAP2, BEND3P1,
CTD-2331H12.8, OGFOD2, PSCA, AF011889.5, FBXW10B, OVCH1, TIRAP, RRN3P2, CTTNBP2NL, BEND3P3, PDPK2P, ALG10, RNF185, EEF2KMT, FLG, SMG1P6, RPSAP41, CTC-281F24.5, TMEM128, ATE1OSP, RP1-283E3.4, LRRC74BNL, PABPC1P4, TMF1, LRRC37BP1,
FADD, DUXAP8, RP11-55J15.2, RPL23AP53, SMURF2P1, LA16C-306E5.2, RP11-467J12.4, PARGP1, TMEM102, CCDC148, AC010547.9, PIGBOS1, FAM86FP, RP11-108M9.5, KLRA1P, TMED6, ZNRF2P2, ZRANB1, NBPF1, LAP3, OR2C3, LASP1NB, NFATC3, CCDC32, PFN1P6,
RP11-345P4.6, SUGT1P1, IQANK1, LRRC37A17P, LMO7DN, RP11-903H12.5, ALG1L2, DONSON, BMS1P4, STPG4, NBEAP3, H3P4, AC092835.2, KRT18P34, ERCC8, RP11-822E23.6, SELENON, DCP1A, FLVCR2, TRHDE, H2BP1, RCN1P2, TMEM191A, ZBTB32, MLEC
